microRNA family: miR-153-3p (seed UGCAUAG)
Species: Homo sapiens
Database: TargetScanHuman 8.0
Description: Members: hsa-miR-153-3p UUGCAUAGUCACAAAAGUGAUC
Method: default predictions from seed matches in 3' UTRs; a lower score predicts stronger repression

Cumulative weighted context++ score -0.4 or lower (101):
ACTN4, ADO, ANGPT1, APBB2, APC, ARF1, C6orf120, C9orf40, CADM2, CAMKK2, CBFB, CFL2, CIB2, CITED2, CNN3, DDIT4, DSE, EIF1AX, EPDR1, EPHA4, FAM168B, FBXO33, FEM1C, FRK, FURIN,
GALNT7, GFPT2, GRB2, ING2, KCND1, KCNQ4, KCTD6, KDSR, KIF20A, KLF13, KLF5, KLF7, KLHL3, KPNA5, LIMS1, MATN2, MCL1, MFN1, MYCBP, NAA50, NEUROD1, NEUROD4, NEUROD6, NFATC3, NFE2L2,
NFIA, NFIB, NFIC, NPTN, NUFIP1, NXNL2, OSBPL6, OTUD4, OXR1, PARD6B, PDE7A, PDP2, PEA15, PLCB1, PLEKHA3, PTPN14, RAP2B, RASA1, RASSF4, RCHY1, RO60, RPL22, SATB1, SCML1, SEC22A,
SERTAD2, SIGMAR1, SLC4A4, SMARCD2, SNAI1, SNCA, SPHK2, SPRED1, SUN2, SYDE2, TAGLN3, TBC1D19, TBPL1, TES, TGFBR2, TMSB4X, UBE2W, USP28, USP44, UTRN, VAMP2, VASH2, VWA5B2, XKR7, ZCCHC2,
ZDHHC1

Score from -0.4 to -0.2 (350):
INHBB, FFAR4, LRRC57, PCDHA8, CAPN15, PAXBP1, SPTY2D1, DLL4, TMEM192, HIPK3, MTDH, IFFO2, ZNF654, BTBD7, ERO1B, ADD1, NOVA1, ZNFX1, TNRC6B, KLHL5, SNTB2, PPP1R12B, CAP1, TMX1, YIPF2,
NFATC2, PCDHA2, GJA9, AL590483.1, FAM184B, OTUD7B, C8orf44-SGK3, DNAJB4, GPCPD1, HTR1F, TGFB2, STIM2, CHRM2, KDM2B, SH2B3, ZDHHC20, SLC35A3, CELF6, ZFPM2, PCDHA6, PCDHA11, PHF3, IRX2, IARS1, SLC36A2,
TSC22D4, EFNB2, EEIG1, RASL12, PTF1A, SLC10A3, SEPTIN8, XYLT2, ATG5, PCDHA4, DESI2, ADAM19, APP, RAI14, GNAI3, PAX2, ZDHHC6, NR5A2, ITPR1, EPC1, SP8, NCOA2, SGK3, NUDT4, MORC3,
ADAMTS8, ROCK1, OTX2, SPOPL, ZNF146, RGS17, ACVR1B, TRAK2, BMPR2, PPARGC1A, CHST15, YBX1, KCNA1, PURA, SPRY2, DLG2, PPM1D, ME1, CIC, TLCD2, STEAP2, HACD2, PCNX1, KCNQ3, PROX1,
LAMP5, RAD54L2, PHIP, PCDHA1, BRMS1L, FBXL3, TMED8, WASF2, ATP2C1, MOSMO, PRR16, SYT10, DOT1L, SGCD, ZCCHC14, UBA2, TCERG1L, SP4, CLASP2, METAP1, DKK2, RABGAP1, KMT2B, ONECUT2, MTMR12,
DLGAP2, SOCS5, HOXC11, TESK2, GOLGA8N, PCDHA5, TPCN1, STIMATE, RBBP5, SETD7, ASB7, PCDHA10, LRIG3, ORC2, GXYLT2, DMXL2, ANK1, UBN2, SHC1, RYR2, UNC5C, B3GAT2, SNAP25, MDN1, TAF5,
HOXC8, UBXN2A, SOX11, MPPED2, DPY19L1, IRF2, TCF4, BACH2, SRSF1, UXS1, C5orf24, CDK13, PTBP1, TP53INP2, SP3, MBTD1, ZNF704, IRS2, CPEB2, UTY, KCTD5, SLC24A4, PIGA, GMCL1, ANKRD10,
HNRNPA1, NEFM, ARID1A, LRCH1, C21orf91, ZCCHC24, ELAVL4, POU4F1, KCNB1, PLPBP, RPS6KB1, WRNIP1, DCLK1, SRC, KCNH7, SLC35B4, FXR1, MIER3, ZBTB21, SPTSSB, PHF7, PPP3CA, PCDHA3, CYFIP2, PTCH1,
ADGRA2, PCDHAC2, CCSAP, TOR1AIP1, PDP1, B4GALT1, GXYLT1, CTDSPL2, CSNK1A1, ATP8A1, DUSP3, RAD51L3-RFFL, SLCO5A1, MYB, AZIN1, KCNIP2, GAN, SSBP3, DEXI, PCDHA13, TTC28, AZIN2, PKN2, SRSF10, FMR1,
GRIK4, SYT1, PDE3B, ROCK2, MYCL, RGS7BP, NR3C2, DCP2, VPS37A, SH3BP4, KANSL1, WWP1, BCL2, PIK3R1, ZC2HC1A, AUTS2, ZEB2, RYR3, MFHAS1, SEMA4G, CANX, FHIP1A, CASK, DCAF10, MAFA,
PBXIP1, ROR1, GKAP1, EBF2, KMT2A, FZD3, IPO7, REST, EXT1, NXF1, MFAP3L, HNRNPK, KCNA6, PCDHAC1, CROT, PCDHA9, ITSN2, TMEM170B, SMARCA5, VSTM2A, GALNT3, DOC2A, RFFL, CCNJ, SLC6A15,
SYN1, MTF2, MIMS2, LZIC, SUN1, ZBTB26, PIAS2, KLF3, JAG1, PIP4P2, ZBTB2, ARHGEF40, TMEM181, KDM6A, SKI, RICTOR, GPHN, BPNT2, KCTD9, RAB7A, C2CD2, PHF13, MEF2A, PXK, SCRT2,
LRP12, CLMP, FERMT2, KCNA4, ARL4A, FOXO3, TMEM178A, SAR1B, TSHZ1, GLCCI1, CKAP4, WIPF2, GAREM1, INHBA, GAB1, ZNF385D, GRIP1, PCDHA12, C6orf62, SOST, TNRC6A, DCP1A, CCNT1, NEBL, LINGO3,
CALN1, AKAP6, ANK3, GLRA3, ZDHHC2, KBTBD8, ELOC, TBX3, CLCN5, KCNMB2, LAMP1, TXNDC11, DACH1, KCNIP4, GPR158, TNRC6C, RNF26, NAV2, KCNC3, SMIM14, PCDHA7, RCOR1, NMT2, TTYH3, MITF

Score weaker than -0.2, or not scored (435):
SLC25A53, CUX2, JOSD1, DNM3, ZMIZ1, ZDHHC23, HCFC2, KDM5A, QKI, KPNA4, BPTF, CYTH3, FAT3, SRPK1, STX1B, ZNF35, GLCE, RBM26, ELK4, ZBTB7B, LHX9, SS18, GRHL3, SLC25A12, NHSL3,
ARK2C, E2F3, SORL1, CAMK2G, ANKRD40, HEY2, UNKL, PTCHD3, FAM135B, AFF4, NUFIP2, RCAN3, MAPK1IP1L, SGMS2, KDM7A, RALGPS2, WDR26, ZNF462, TET3, ATXN7L3B, HDLBP, KCTD16, NF1, CRTC1, GRIK2,
EFHD2, BBX, PDS5A, ZBTB20, FBRSL1, LMAN1, PDGFA, CELF2, LAMC1, DVL3, LNPEP, TBC1D30, MBNL3, PHF21A, IFNAR2, AGO1, RASGRF2, SYT4, ATP13A3, TET2, ATP2B4, MAP4K5, AKT3, SLC38A1, GJD2,
PCLO, STYX, CHD1, CCSER2, SCML2, PCDHGB7, HELZ, ZNF827, UBE2K, CLCN4, TBX2, ATP2A2, PCDHGA12, MEF2C, SLC30A3, PLXNA4, DTX3, MOV10, ADAM10, VIRMA, MAT2A, FZD4, UBFD1, USP6, GRIK3,
HLCS, SLAIN2, NDUFB9, DDI2, PLEKHM1, ANKRD29, CCND2, NRARP, PXDN, ABHD13, SLC44A1, HNRNPA0, SOCS2, ZBTB34, PITPNB, PRKG1, DPYSL5, SPTBN1, ZNRF2, PCDHGA10, TLK1, PCDHGB6, ZC3H12C, CDH4, SESTD1,
KCNK10, MTRF1L, KIAA1549, INO80D, RUNX2, SOX6, PCDHGA9, ELAVL2, JARID2, FAT2, FBXL4, CPEB4, TM9SF3, RIC8B, HMCES, ZFYVE9, STMN2, RYK, EML6, RTN4RL1, SMIM13, AP5M1, TSPYL2, LRRC40, PELI1,
LGI2, RP11-1055B8.7, RSBN1, CDH6, RBM7, IGF1R, CCDC144A, NEUROD2, GPR37, WIPF1, VCL, KMT5B, CACNA1C, WDR47, ASIC2, SMURF1, TMEM233, ORC4, GPR4, PCDHGB1, UBE3B, MYO5A, PPM1K, UHRF2, AC012123.1,
ZZEF1, SEPTIN11, ROBO2, MBD6, C17orf75, HECW1, PRKAB2, PCDHGA11, ATP2B2, AGO3, TMEM64, CCDC50, PCDHGA2, MAP2K6, PCDHGC5, PTPRD, JAKMIP3, DAGLA, ZNF592, PCDHGC3, SCN3A, FRMD5, ATXN7, WNK3, MIOS,
IGSF10, ADAM23, PCDH7, PRRC1, ATOSA, DAAM1, BSN, FLRT2, TIA1, NAV3, SPIC, MAP3K1, PCDHGA5, TNIK, SESN3, MAGI1, HS6ST1, STRN, RNGTT, SLC9A9, ATAD2B, ZMYND11, RPS6KA5, NUP58, PTCHD4,
ZNF703, TP53INP1, IKZF1, KCNK3, PKNOX2, THAP2, FBXO8, ZBTB43, VIL1, NCAM2, SNPH, TJP1, BOD1L1, PPARGC1B, FAM168A, FGFR2, CEP350, CREBBP, TRPS1, DAB2, SLC16A7, RALA, SLC9A6, ZSWIM6, FAM177A1,
SCN5A, PCDHGA3, LARP1, TRAF3, ACOT13, NXPE3, ERI2, HAUS3, CLCN3, TRPM3, PKHD1, ABCC12, CACNB4, ACVR2A, BEND4, CHM, POU2F1, ZNF609, ANKRD52, ZNF148, DCAF5, FRMPD4, ARPP19, POFUT1, SGIP1,
LCOR, WWC2, DAB1, PCDHGB3, STK16, VEZF1, BAG4, ZNF521, ZMAT3, TRMT9B, DYRK1A, RNF152, FRS2, IKZF5, SMAD5, TFEC, FSD1L, USP31, TRHDE, MON2, DMD, UBE2G1, HOXC12, TFDP2, PXMP4,
LDLRAD4, GOLPH3, MAPK4, PTGFRN, DLX1, EFNA3, CAND1, PCDHGA7, ANKRD50, FAM124A, TMEM168, ACAP3, SUSD6, CREM, TRIO, SMARCC1, CADM3, KREMEN1, JADE1, NOL4L, YTHDC1, PTEN, SP9, NECTIN3, RABL3,
CBX5, A1CF, SBNO2, PDE4D, SENP7, ZBTB10, RUNX1T1, NEK9, CACNA1B, FBXO32, NBEA, CLTC, SIX3, XKR4, PLPPR4, ONECUT1, RPL36A-HNRNPH2, PPRC1, MIDEAS, ZSWIM5, ASXL1, TAF4, CMC1, CREB5, MSI2,
PHOSPHO1, PCDHGC4, ARID4A, ARNT, ANO3, FYTTD1, IQCK, PRDM16, RNF169, HERC3, AAK1, KCNH5, PCDHGA1, NMNAT2, NAV1, CDON, CMIP, PTPN3, IKZF2, TXLNG, SCAMP5, MTF1, AFF1, PALM2AKAP2, NFASC,
SH3KBP1, MKNK2, PCDH8, CRMP1, TLCD4, PTAR1, USP49, XYLT1, GATAD2A, BMAL1, MDGA2, CAMK1D, PPP1R12A, RBAK, AIDA, PCDHGA6, IDE, MRE11, RAB11FIP2, ILRUN, NAA15, AP3B1, FAF1, LPGAT1, ZC3HAV1,
ATXN1L, TMEM25, ELL2, HECW2, PCDHGB2, HCN1, USP9X, UBR1, TMEM151B, FAM171A1, RANBP2, FIGN, PCDHGA8, RHOU, FOXO1, ZNF652, PCDHGB4, KCNK12, TENT4A, PCDHGA4, CREBRF, NFYA, APLP2, SPTBN4, CDK8,
TRIM71, SEMA4F, ABAT, STAU2, PRKACB, PRDM2, FYN, KATNIP, UBR7, SCN8A
